PMC10330983-ab-22-0432-Supplementary-Table-9.pdf-116-MTOR MTOR
Homo sapiens, Enrichr library Rummagene kinases

Study: PMC10330983
Set type: gene sets mined from supplementary tables of open-access papers
Resource: https://rummagene.com/

Genes (11):
MYO16, NAALADL2, NARS2, MTOR, NCAM2, MVB12B, MYH8, NDUFAF2, MYO1G, NCKAP5, NEO1
